Organism: Caenorhabditis elegans
Source: WormEnrichr library Anatomy GeneRIF
Set type: genes linked to the term through PubMed papers that mention both

Genes (48):
amx-2, blmp-1, cdc-25.3, cdk-11.1, cdk-11.2, clh-3, cpb-1, cyl-1, daf-16, dop-2, dpy-21, dre-1, egl-43, elt-2, fbf-1, fbf-2, fem-3, fkh-9, gld-1, glp-1, grk-2, ham-1, ins-18, lin-12, mab-3,
mapk-15, mig-10, mig-15, mig-38, nck-1, pak-1, pdf-1, pdfr-1, pgl-1, pgl-3, pkd-2, plep-1, snf-10, spe-8, srb-13, tiar-1, tra-1, tsp-17, unc-7, vbh-1, vit-2, wdr-5.1, zfp-1

Gene set: hermaphrodite
